Compound: DAPHNETIN
Species: Homo sapiens
Database: Probes & Drugs

Targets (37):
- ALDH1A1 (aldehyde dehydrogenase 1 family member A1): biochemical pActivity 4.75
- ALOX15 (arachidonate 15-lipoxygenase): biochemical pActivity 4.6
- APEX1 (apurinic/apyrimidinic endodeoxyribonuclease 1): biochemical pActivity 4.75
- CHRM1 (cholinergic receptor muscarinic 1): biochemical pActivity 4.65
- CYP1A2 (cytochrome P450 family 1 subfamily A member 2): biochemical pActivity 4.8
- CYP3A4 (cytochrome P450 family 3 subfamily A member 4): biochemical pActivity 4.9
- EGFR (epidermal growth factor receptor): biochemical pActivity 5.12
- FBXO3 (F-box protein 3): biochemical pActivity 5.0
- HPGD (15-hydroxyprostaglandin dehydrogenase): biochemical pActivity 4.85
- HSD17B10 (hydroxysteroid 17-beta dehydrogenase 10): biochemical pActivity 4.75
- KDM4E (lysine demethylase 4E): biochemical pActivity 5.15
- LMNA (lamin A/C): biochemical pActivity 4.6
- LUXP: biochemical pActivity 4.92
- MAPT (microtubule associated protein tau): biochemical pActivity 4.47
- MCL1 (MCL1 apoptosis regulator, BCL2 family member): biochemical pActivity 5.34
- NPSR1 (neuropeptide S receptor 1): biochemical pActivity 4.6
- PHKA2 (phosphorylase kinase regulatory subunit alpha 2): biochemical pActivity 4.8
- PMP22 (peripheral myelin protein 22): biochemical pActivity 4.27
- POLB (DNA polymerase beta): biochemical pActivity 4.85
- PRKACA (protein kinase cAMP-activated catalytic subunit alpha): biochemical pActivity 5.03
- PRKACB (protein kinase cAMP-activated catalytic subunit beta): biochemical pActivity 5.03
- PRKACG (protein kinase cAMP-activated catalytic subunit gamma): biochemical pActivity 5.03
- PRKCA (protein kinase C alpha): biochemical pActivity 4.6
- PRKCB (protein kinase C beta): biochemical pActivity 4.6
- PRKCD (protein kinase C delta): biochemical pActivity 4.6
- PRKCE (protein kinase C epsilon): biochemical pActivity 4.6
- PRKCG (protein kinase C gamma): biochemical pActivity 4.6
- PRKCH (protein kinase C eta): biochemical pActivity 4.6
- PRKCI (protein kinase C iota): biochemical pActivity 4.6
- PRKCQ (protein kinase C theta): biochemical pActivity 4.6
- PRKCZ (protein kinase C zeta): biochemical pActivity 4.6
- PRKD1 (protein kinase D1): biochemical pActivity 4.6
- PRKD3 (protein kinase D3): biochemical pActivity 4.6
- SMN1 (survival of motor neuron 1, telomeric): biochemical pActivity 4.85
- TDP1 (tyrosyl-DNA phosphodiesterase 1): biochemical pActivity 4.45
- THPO (thrombopoietin): biochemical pActivity 4.9
- THRB (thyroid hormone receptor beta): biochemical pActivity 5.55
